Organism: Mus musculus
Source: Alliance of Genome Resources curated wild-type expression
Aspect: anatomical structure

Genes expressed here (50):
- Runx2 (runt related transcription factor 2): (TS26, RNA in situ) PMID:10465785; (TS21, RNA in situ) PMID:10465785
- Angptl2 (angiopoietin-like 2): (TS23, RNA in situ) PMID:21267068
- Cxxc4 (CXXC finger 4): (TS23, RNA in situ) PMID:21267068
- Bmp3 (bone morphogenetic protein 3): (TS21, RNA in situ) PMID:10465785
- Bglap2 (bone gamma-carboxyglutamate protein 2): (TS21, RNA in situ) PMID:10495271
- Myod1 (myogenic differentiation 1): (TS23, RNA in situ) PMID:21267068
- Egfr (epidermal growth factor receptor): (TS23, RNA in situ) PMID:21267068
- Col8a1 (collagen, type VIII, alpha 1): (TS23, RNA in situ) PMID:21267068
- Gja5 (gap junction protein, alpha 5): (TS23, RNA in situ) PMID:21267068
- Hdac5 (histone deacetylase 5): (TS25, RNA in situ) PMID:15990875
- Ptch1 (patched 1): (TS26, RNA in situ) PMID:10465785; (TS20, RNA in situ) PMID:10465785; 1 more
- Kdelr3 (KDEL (Lys-Asp-Glu-Leu) endoplasmic reticulum protein retention receptor 3): (TS23, RNA in situ) PMID:21267068
- Mmp9 (matrix metallopeptidase 9): (TS23, RNA in situ) PMID:21267068
- Acsl4 (acyl-CoA synthetase long-chain family member 4): (TS23, RNA in situ) PMID:21267068
- Vat1l (vesicle amine transport protein 1 like): (TS23, RNA in situ) PMID:21267068
- Mmp2 (matrix metallopeptidase 2): (TS23, RNA in situ) PMID:11165481
- Thbs1 (thrombospondin 1): (TS23, RNA in situ) PMID:21267068
- Nell2 (NEL-like 2): (TS23, RNA in situ) PMID:21267068
- Cped1 (cadherin-like and PC-esterase domain containing 1): (TS23, RNA in situ) PMID:21267068
- Gli1 (GLI-Kruppel family member GLI1): (TS20, RNA in situ) PMID:10465785
- Kank1 (KN motif and ankyrin repeat domains 1): (TS23, RNA in situ) PMID:21267068
- Rspo3 (R-spondin 3): (TS23, RNA in situ) PMID:21267068
- Sox9 (SRY (sex determining region Y)-box 9): (TS20, RNA in situ) PMID:25641697
- Lepr (leptin receptor): (TS23, RNA in situ) PMID:21267068
- Ca3 (carbonic anhydrase 3): (TS23, RNA in situ) PMID:21267068
- Btbd3 (BTB domain containing 3): (TS23, RNA in situ) PMID:21267068
- Ltbp2 (latent transforming growth factor beta binding protein 2): (TS23, RNA in situ) PMID:21267068
- Rtn4 (reticulon 4): (TS23, RNA in situ) PMID:21267068
- Fbln2 (fibulin 2): (TS23, RNA in situ) PMID:21267068
- Nedd9 (neural precursor cell expressed, developmentally down-regulated gene 9): (TS23, RNA in situ) PMID:21267068
- Bnip3 (BCL2/adenovirus E1B interacting protein 3): (TS23, RNA in situ) PMID:21267068
- Pthlh (parathyroid hormone-like peptide): (TS20, RNA in situ) PMID:17481601; (TS22, RNA in situ) PMID:10465785
- Podn (podocan): (TS23, RNA in situ) PMID:21267068
- Pdgfc (platelet-derived growth factor, C polypeptide): (TS23, RNA in situ) PMID:21267068
- Slitrk1 (SLIT and NTRK-like family, member 1): (TS23, RNA in situ) PMID:21267068
- Pth1r (parathyroid hormone 1 receptor): (TS26, RNA in situ) PMID:10465785
- Angptl1 (angiopoietin-like 1): (TS23, RNA in situ) PMID:21267068
- Aldh1a3 (aldehyde dehydrogenase family 1, subfamily A3): (TS23, RNA in situ) PMID:21267068
- Pole2 (polymerase (DNA directed), epsilon 2 (p59 subunit)): (TS23, RNA in situ) PMID:21267068
- Bglap (bone gamma carboxyglutamate protein): (TS21, RNA in situ) PMID:10495271
- Atp8b2 (ATPase, class I, type 8B, member 2): (TS23, RNA in situ) PMID:21267068
- Ltbp3 (latent transforming growth factor beta binding protein 3): (TS23, RNA in situ) PMID:21267068
- Pamr1 (peptidase domain containing associated with muscle regeneration 1): (TS23, RNA in situ) PMID:21267068
- Hspa4l (heat shock protein 4 like): (TS23, RNA in situ) PMID:21267068
- Atp2a1 (ATPase, Ca++ transporting, cardiac muscle, fast twitch 1): (TS23, RNA in situ) PMID:21267068
- Pgam2 (phosphoglycerate mutase 2): (TS23, RNA in situ) PMID:21267068
- Slc35e3 (solute carrier family 35, member E3): (TS23, RNA in situ) PMID:21267068
- Matn3 (matrilin 3): (TS23, RNA in situ) PMID:21267068
- Adgra3 (adhesion G protein-coupled receptor A3): (TS23, RNA in situ) PMID:21267068
- Abtb2 (ankyrin repeat and BTB domain containing 2): (TS23, RNA in situ) PMID:21267068

Further genes annotated to more specific terms (156):
Acan Acp5 Adam12 Alpl Ano1 Anxa1 Apcdd1 Asb4 Aspn Atf4 Atp6v0d2 Bmp2 Bmp4 Bmp5 Bmp6 Capg Ccl9 Ccn1 Cdh2 Cdo1 Cfh Cgref1 Chst1 Cmklr1 Cnn2
Cnpy4 Col10a1 Col11a2 Col1a1 Col2a1 Cpxm1 Ctsk Cxcl12 Cyp3a11 Ddit4l Dkk1 Dlk1 Dll1 Dlx5 Dmp1 Egr1 Epha2 Epha3 Esr1 Fabp3 Fancc Fbln1 Fgf18 Fgf9 Fgfr2
Flnb Foxa3 Frzb Gas2 Gata6 Glg1 Gli3 Gnai1 Gpc1 Gpx3 Gsn Hck Hoxa10 Hoxc10 Hoxd10 Hoxd8 Hoxd9 Hpgd Ibsp Igf1 Ihh Irx3 Itgb1bp2 Itih5 Klf4
Krtap13-20 Lgals3 Lgr5 Lox Lpar4 Lpl Ltbp1 Mef2c Mmp13 Mospd1 Musk Ncam1 Noa1 Npnt Nrk Nrp2 Ofcc1 P3h1 Papss2 Parm1 Pawr Pcolce2 Pcsk6 Pde11a Pde8a
Phex Pitx2 Pkdcc Pltp Popdc2 Prkg2 Prom1 Prr5l Prrx1 Ptpn13 Ptprz1 Rarg Rasa3 Rbl1 Rbl2 Rhox8 Rpl10 Rpl39l Runx1 Runx3 S100a4 Satb2 Scd1 Sema3a Serinc5
Shox2 Slc13a5 Slk Smpd3 Sned1 Snx10 Sox5 Sox6 Sp7 Sparc Spp1 Stk17b Tcf7 Tff3 Tgfb1 Tgfbi Tgfbr1 Thy1 Timp2 Tmem119 Tmem50b Trps1 Ttll3 Twist1 Unc5b
Vdr Wnt5a Xbp1 Zfp445 Zfp879 Zscan10

Structure: upper arm mesenchyme
Identifier: EMAPA:17426
Parent terms: is a forelimb mesenchyme; part of upper arm
Child terms with annotated genes: humerus pre-cartilage condensation (24); humerus cartilage condensation (136); upper arm rest of mesenchyme (25)
